ASB16-AS1 (ASB16 antisense RNA 1)
Homo sapiens, LncTarD

Positively regulated targets (2):
- TEAD1 (TEA domain transcription factor 1): Colorectal cancer, ceRNA(miR-185-5p), cell proliferation(+);cell migration(+);cell invasion(+);cell stemness(+); PMID 34870557
- WNT2 (Wnt family member 2): Cervical cancer, ceRNA(miR-1305), cell proliferation(+);cell migration(+);cell invasion(+);WNT/beta-catenin signaling pathway(+); PMID 32058219
